Organism: Mus musculus (genes given as human orthologs)
Source: Harmonizome dataset Allen Brain Atlas Adult Mouse Brain Tissue Gene Expression Profiles
Set type: tissue
Association: gene-tissue associations by differential expression of gene across tissues
Measurement: gene expression by in situ hybridization

High expression (1160):
ZNF251, TASL, TBX6, HIF1A, ZFX, KLHL25, VSIG10L, GPER1, MIP, VSX2, MAD1L1, TMEM43, PLIN2, XKR5, MOV10L1, SMIM23, CEP68, TM2D1, UAP1, LRRC34, KRT35, IDO1, MPP1, LRRC8E, ZFHX4,
LEPROT, PAX4, ZFTRAF1, VAT1, STX2, NUDT18, TRIM26, CCDC178, MVD, G6PC3, FAAP20, TYW3, UBXN7, AVIL, ACP1, ZNF846, ABCC8, HDHD3, PARN, EVX1, C18orf32, KLHL34, SCOC, TXN, RHBDF1,
IFT74, CHRNB1, UQCRFS1, CPN2, BHMT2, ASAH1, AGTPBP1, GLT1D1, MSMO1, DDX20, GCC1, GPSM3, EMD, ANKRD61, KIRREL2, ZNF827, RPL4, LOC728392, PDE3B, ADSS2, SLC7A1, ATP9B, USP7, LMX1A, VRTN,
MPND, SNX32, PREPL, CTDP1, LOC100132146, DYTN, RAB7B, TXNL4B, WFIKKN1, AZIN2, MAPK3, AHDC1, DMAC2L, MGRN1, NUP98, HOXB5, CHCHD4, ACAT1, CCL11, ZNF750, SLC27A2, IKZF2, TSC1, NDRG2, SLC35A5,
POGLUT1, ELF4, ATG16L1, ABHD8, ZNRF4, PKD1L2, FZR1, C1GALT1C1, UBA1, FASTKD2, CENPP, ARFGEF2, ASB2, COLGALT2, PAIP2, TRPV1, GHR, ANKRD6, PSEN1, ZNF48, PTOV1, CDC5L, RLIG1, KLKB1, IZUMO1R,
PSMD1, RDH10, USP22, GRB14, PCSK4, GREM2, HAUS1, SPATA3, P4HTM, IPO8, TSC22D2, PGD, APCS, TM4SF4, KDM2A, FBXO7, PSMF1, TYR, UBFD1, ATP9A, HMX3, SPTA1, TSHB, LAX1, ETV3,
PMPCA, IL12RB1, DNAAF9, EIF1B, LRRC8C, RGN, MAFG, ZNF786, IHO1, IQCH, FIMP1, CNGB3, DDX49, PRPH2, RHCG, HYPK, B4GALNT2, PLAA, FAM174A, GAB2, SSR2, REM1, KLHDC2, TMIE, GEMIN5,
BIVM, IFT46, C1orf52, VEGFB, MGAM, NDUFA8, MGAT4A, IL15RA, SLC5A7, CHAT, AP2A2, A4GALT, DRAXIN, CELSR1, ABCC9, PFN1, LRRC14B, CD3E, CIMAP1A, TMED5, AP2A1, MYRFL, KAT5, TBX21, CYB5R1,
BMP2, NUS1, USP29, EP300, HPS6, UBE2Z, SRARP, C1orf174, CRLS1, TMEM114, INTU, LYPD4, ZNF513, UPF3A, NEURL4, BRCC3, SCG3, DSC2, ATP1B4, CLEC1A, ADD2, SLC6A16, HOXC6, E2F3, IGFBP3,
ADAM7, MGAT2, FUT4, LRRIQ4, CLASP2, AIF1, PIK3AP1, TCF25, NUP133, CERS5, CRK, SEH1L, TIMM8B, BANF2, FECH, PCDHA7, HYAL2, IFT54, KLHL14, MAN1B1, UGT2B10, SRP54, TXLNA, RBM14, POU2AF2,
ZNF382, CMIP, HEXA, TXNRD3, CEP164, SCGN, AHCTF1, SLC18A3, FGF20, NTRK3, CDC42BPB, FAM170A, SLC39A9, PLEKHM1, MORN4, TAGLN2, PPT1, ITGA10, SYF2, ZDHHC2, RBIS, RHOA, ZNF773, PTPRS, LRP1B,
RASGRP3, ST8SIA4, MIER3, RPL30, AIFM2, USP5, ATG16L2, CCDC154, ATP2C2, TOR1AIP1, FADS3, IFT140, CD80, PRPF3, SLC39A11, DSTN, LIG1, VPS72, HOXC4, MCTS1, GPRIN2, ZNF688, MFSD12, PEX11B, MYF5,
PUS7, ZNF235, DDX46, TRAPPC11, DRAP1, XPO5, C20orf141, FAIM, ALKBH2, SLC71A1, OR4D5, MAGEE2, USP30, ATG4B, C5AR1, HELT, PANX1, SH3RF3, SESN2, ZBTB4, SPEN, UTP14C, COA8, RIC8A, GPATCH2L,
CBFB, TCEA3, PXYLP1, RUFY2, ZFP30, SNRNP40, OR10C1, P2RX2, TBX10, DERL3, AGBL1, DYNLT3, TYK2, TAFA4, IPMK, F11R, LASP1, COPRS, PTDSS1, ABCA9, SOX13, EIF3D, KAT8, ALX1, SLC23A3,
SERAC1, SLC12A7, BORCS8, CDKN2D, BMPR1B, TAGLN3, GALNT15, TULP3, PPP1R16A, RBFA, TCEANC2, CAPRIN2, ZNF628, NPVF, SNRPD3, ZSCAN26, GPRASP1, HDDC3, SEMA6D, BACH2, NSDHL, LRRC15, MSH6, SPCS2, NFATC2IP,
ACACA, CYP2S1, LCMT2, URGCP, DNMT3B, LOC101928991, ZNHIT6, MARCHF10, COG7, KLHL18, HSF4, CCAR1, RAD50, PRDM10, RACK1, WT1, SLIT2, SCRN3, BEAN1, MDGA1, NDUFAF1, NRF1, SNX3, TTC34, PLCB2,
CEP170, TLE6, SLC6A15, CLCA4, SELENOI, FBXW2, CPSF2, EXOC5, HUS1B, IRAK4, USP49, CHM, UBAP2, ZC3HAV1L, KCP, RPGRIP1L, HCRTR2, CLU, ZNF516, TCFL5, C1orf53, IFT52, LINGO4, TPPP3, EEF1AKMT1,
PIK3C3, NUDT11, ZNF3, PHGDH, GFRAL, ALDOA, FAM217A, DHX29, SPO11, WDR70, HYLS1, KRT28, TSSK4, SYNC, BECN1, HIGD1B, GSTM2, SUPT16H, OR52H1, RPS16, SALL3, DBH, YTHDF1, RYR3, TEX26,
TRAF3, ITFG1, TMC7, TSPAN31, ARMCX5, COL4A2, MED18, CAMTA1, SLCO2A1, ADGRG4, UCKL1, PSMD13, HTR5A, OLIG3, ZFTA, ANGPTL2, DEGS1, DCUN1D4, CHRNA3, PASK, HOXB4, CACUL1, NACC1, SLC25A10, GIMAP8,
KNL1, NAA50, IFT81, OR10J5, RNF168, HOXA4, YWHAG, MTRF1L, ZNF208, NUCB1, MUM1, EIF4EBP3, ELP3, DUSP23, TGIF2LX, XPNPEP2, BEST1, TAAR9, HOXA2, KIF3A, DCAF11, TMEM35A, ZNF704, TMED3, STAT3,
FBXO11, APOL6, UBA7, SAT2, KAZALD1, BCHE, ZC3H12C, DHRS1, USP33, VPS35L, SLURP1, LRRC19, FUBP3, LRP3, LRRC63, PRPSAP2, LIN52, ACHE, MRPS6, NOP10, CCER1, DHDDS, GSTO1, WDFY2, RCN2,
ELF3, ZNF91, MAPK14, DNAJA3, DPYSL3, HSPA12B, AICDA, GNAI3, C11orf58, DRC10, WWC2, RPL6, CYTIP, BAG4, SLC34A1, BLOC1S4, OSTC, TAFAZZIN, VSIG1, RNF20, CLTC, PINX1, ZNF438, VCP, CCDC87,
COL19A1, MRPL22, UCK1, TMEM192, NINJ1, PIK3C2G, MYOT, MBD4, AURKA, ATP13A2, PHF2, BPIFA3, CCL17, MRPL19, RCAN3, GALNT14, PDCD1LG2, FARSB, LRCH2, SLC7A11, PHEX, POP7, ACSL3, GAB1, DNAJA1,
TUBGCP4, GLOD4, WDR81, IL21, SAXO1, CNTN4, AGTR2, LTN1, DNAJC25, BMPR2, GCNT2, NIPAL4, SYT8, NSUN6, DENND3, TAS2R38, HSPB1, SST, MAPRE3, ATF6, NDUFB4, COL27A1, SMCO1, METTL26, MPHOSPH8,
ALOX5, DYNC1I1, BARX1, ZBTB7C, LRRC58, MAP4K4, DUT, KPNB1, SHOC2, UGT1A6, GALC, PADI1, GREB1L, HELZ, KMT5A, APOE, BPNT2, ARID5B, CIB4, RDH16, TAF13, MAFK, F11, CATSPER1, ABCC5,
SPATA20, CDK10, CACNA2D4, UTP14A, CLIC5, PRDM14, CYB561D1, GPX5, WIF1, NPFFR2, DNAJC27, CCDC43, GIPR, CST3, TTC21B, BRSK1, DTNA, SCTR, MYPOP, WFDC8, MYB, GNS, LY6G5C, CST5, WDR89,
SH2D4A, RGS17, CAMKMT, MLLT11, HOXD8, MKKS, NUPR2, PTPN20, FAN1, NAXE, LMOD3, TIE1, DHPS, TRIM14, MUL1, SUPT3H, RRAS, CUL4B, SLC9A6, RRP15, KCNJ14, G6PD, FOXI2, RPUSD4, ATF5,
GRIP2, BTG4, PHOX2B, MEIS3, SERPINA3, AGR2, TROAP, FBXO28, MISO1, PCYOX1, PNPT1, CYP4A11, FIGNL1, SKP2, MAP4K5, LARP1, PSMD11, WWOX, CTNNBIP1, SURF1, MFSD2B, HMGA1, RAB5B, KCTD5, ZMYM3,
GPI, ZNF503, FAM181B, RALGAPB, DENND1B, STAP1, LIMK1, KIF26A, HK2, DCAF4, SLC24A4, EVL, COL5A3, GATAD1, HPRT1, ARHGAP42, EBAG9, CFAP36, KCNA5, TP53I13, FAM170B, GTPBP4, GIMAP4, COPS6, TGM5,
EBF1, INTS15, HMGB4, GNAZ, PSMC6, INTS11, VPS41, SMAD2, TMC4, NFATC4, SMAD1, TMEM250, BCAN, RAB34, NUP153, SEPHS1, ADORA3, UNC93A, INO80D, CCDC38, UBE2E2, CFAP251, SAMD4A, KARS1, TBK1,
PTP4A2, DBNL, RIN3, YWHAZ, NDST2, TPD52L2, PTK7, EXOG, UBE2U, TMPRSS11F, MLXIP, FEM1B, TAF11, CCDC102A, ITFG2, GPR22, PM20D2, PHAX, NAPB, FADS1, RBM19, TMPRSS15, SNCAIP, TUBB1, DCDC1,
PALB2, SNRPA1, NT5E, CST7, CEACAM1, RTL8C, CCDC159, AFF1, MTHFD2L, SIN3A, TAS2R4, DNAJC9, COG5, ATP6V1F, GATA1, LSS, ACOT9, MDC1, RPN1, EIF2S2, SAFB, PSME2, NMRAL1, CASP8AP2, TMEM220,
TAF12, SAMHD1, RANBP17, ZBTB41, ADCYAP1, XRN1, FHL5, EBF2, RAB28, TFE3, SMTNL2, ERMARD, HAPLN1, PLD5, CETN2, ZAN, POU5F1, PATL2, SLC35D1, RNF6, BMX, SLC13A4, SPOPL, CLDND1, AKT1S1,
ZNF639, CPT1A, TAMM41, CXCL3, OAT, HYKK, TAAR2, PTPN9, FARSA, MPZ, CAPN3, RWDD3, ARAP1, OR7C1, ANKS6, KIAA2013, TMF1, DPY30, JKAMP, WDR35, LIN9, LRRN4CL, ASTL, ZMYND8, MAST4,
GYG1, CANT1, NFKB1, BATF2, PLA2G4D, DYRK1B, OLFM4, SYTL5, PATE2, ATG4C, SLC6A13, EMILIN3, POU3F2, WDR20, DAO, RNF222, PCDH17, KAT7, FHIT, ZNF174, CCT4, ZNF395, CFAP58, PTAFR, KCNG3,
MRGPRX1, FOXD3, KRT32, GLB1L, SATB1, RUSF1, BACE1, IQCF5, RNF215, TOM1L2, SLC41A3, NODAL, AANAT, CNEP1R1, AOPEP, UBE2L3, ARL5B, KRT17, TSSC4, RAMP2, KIF23, IGFBP1, LGALS4, IL20RA, PIP4P2,
PLCXD2, HUWE1, PDPN, HOXB3, LMAN1L, RHAG, AOC2, UNCX, PGM1, LETMD1, ENTPD8, IFI16, BEGAIN, FYTTD1, DDRGK1, LHX1, NCAPG, SLC6A2, CCDC116, LHFPL3, HOXA3, ADGRF1, GFER, TRMT112, ZFAND2B,
POMGNT2, HMGCLL1, YIF1A, CLINT1, POLDIP2, PDLIM7, A2M, GORASP2, AKAP6, PNRC2, PIGT, HOXB6, ETNK2, LRFN3, MAB21L2, PPFIBP2, EGFL8, PCYOX1L, RBMS3, NAT8, TTC7A, PROKR2, SULT6B1, ETNK1, BPIFB2,
CORO2A, PLK3, PTGDR2, SF3A1, ANKUB1, SPINT4, ABCC4, SLC25A46, LAYN, DPYSL5, PCSK7, KAT6A, CRMP1, ZMIZ1, TYMP, COPA, SPACA7, STRN3, MS4A3, PNMA8B, UHMK1, YJU2B, NPFF, SLC25A29, PKD1L1,
KLF1, SMARCA2, TBC1D21, FOXO4, P2RY14, NMU, ANTKMT, CDA, ANKRD55, TRPV2, OR51I2, SMARCAL1, ADAM9, ITGB1, TRABD, WDR77, SLC35G2, B4GALT2, NXPH1, GEMIN4, CD19, ZIC3, TM9SF2, RECQL5, NRN1L,
ZNRD2, ALOX12, HACD1, RERG, ITPK1, CEP170B, ST8SIA3, SPATA32, UXT, PROS1, BICD1, SMYD3, RTCB, NRP2, LIG3, DMXL1, PYGM, OR4N5, MAPK11, GRB2, IFNE, TMEM106A, CPA4, NTN3, KLF6,
ARHGEF17, STK17B, ZBTB42, PSMA6, CDH15, H3C8, MINAR2, URM1, ZKSCAN1, HSPB6, CEP57, ADRA2B, TM7SF2, PEG3, GNG10, TINAG, NUDT15, C2orf42, DCUN1D5, SYTL3, PTCRA, BSDC1, DENND2C, LGALS1, ID1,
RPL7A, DDX11, FBXL17, MED19, MAD2L1, ENPP1, PPP2R3C, YTHDC2, SYNJ2BP, SGCZ, ARHGEF16, TST, MAVS, GRAMD2A, HOXC9, BRD10, LCN10, BCAP31, PPFIA1, EHD4, ZBTB46, MROH9, CNDP1, POLR1C, SELP,
SFXN4, PIGO, NYNRIN, RASA1, LIPI, LRRC8A, GLRB, B4GALT3, AWAT1, PRKAA1, DNAH1, RSPO1, PCLAF, MET, MRTFA, PEAR1, OPHN1, COL20A1, OTOL1, PPP2R1B, XIRP2, KHSRP, ART5, EPB41L1, QRFPR,
VAMP4, PRKRA, RBBP5, WDR73, FIBCD1, CCT6A, PGRMC1, FDPS, OR13D1, APMAP, LTA4H, SUCLG1, DYNLT2B, LCN9, PQBP1, AURKC, PNMA3, USP36, TXNDC9, SLC4A8, MIMS1, SLC9D1, COMMD8, ARID5A, EIF3F,
HERPUD1, SAMD10, PACSIN3, TNFSF8, SLC13A2, GAL, SCFD1, STAT1, CWC25, USP14, POLR2M, SPRR1A, HS1BP3, DAPK3, DCSTAMP, PSENEN, ATF4, SPATC1L, TXNRD1, ATP6V1H, CFAP96, PELO, ATP7A, HGS, TNFRSF14,
RUVBL1, REX1BD, EXOSC5, TBC1D9B, TMEM60, SLC8A3, PTCHD3, EPHB4, CCDC15, CYP2U1

Low expression (444):
HOOK2, POGLUT2, CA4, FAM20B, FKBP1A, DHRS11, COMMD3, MTX1, ZNF473, FAM110A, SPRED1, CD86, NTMT1, TUBG2, VMAC, CNOT6L, UPB1, NUP88, EDF1, REXO2, TMEM168, EMC3, GLB1L2, ZNF169, PHAF1,
MLYCD, ERC2, TEX13A, MMP12, ANXA13, NONO, AKAP14, ACOXL, SSR3, PRKRIP1, ERCC3, RABEPK, NUDC, MMADHC, ZNF644, STIM1, CORO1B, GNL3, TRMT10C, C17orf58, AUP1, HHIPL2, NABP2, EXOSC7, KMT5C,
RPL13, UBE2H, DNAJB11, PLCL2, DARS2, ELP2, MTERF4, ZSWIM1, RRP7A, CCDC198, MELTF, HGFAC, CPLX4, AIRIM, NDUFAF4, UBL7, SCLY, TBPL1, LUC7L, MRPS16, MPG, RPUSD1, BSPRY, TAF3, RILPL2,
DAP3, SACK1G, ABRAXAS1, WDR74, BLOC1S3, CCL21, YIPF5, PROKR1, BTBD6, SRRT, NXT1, CILK1, DDX39B, GAST, ACP2, CARS1, CTSA, GFM2, STAMBP, CAAP1, KTI12, NOP16, VILL, PKM, HRAS,
APPBP2, CDC42EP1, KANSL1, AMBN, RNF180, FAM167B, CXXC1, SYS1, GAMT, MPDU1, GTF2H1, WDR26, MPRIP, CREB3, LTV1, ZMYND11, CNOT10, MSX2, TXNL4A, CCDC110, FAHD1, SH3RF2, CORT, FAM110B, RIOK2,
IFIT1B, ATAD1, NCK2, GIN1, NAB1, IGF2BP1, SYTL4, MRPL16, EPHA5, POLE3, CDK12, SUGP2, SND1, MIOX, LDHC, ACSS1, N4BP2L2, NCBP3, TRAFD1, RITA1, PTEN, GATA5, SH3GL2, PRR12, FBXO45,
CHMP7, FAM180A, ARHGEF18, SLC25A41, PAFAH1B2, BORCS7, PSMA1, ZNF408, ZNF14, CORO1A, RAB24, KIAA1191, ZNF287, BNIP2, GTF2F2, KLHL20, ZCCHC9, COQ10B, AREG, ZSCAN20, IP6K3, FANCE, ARMC7, GGT7, ZFYVE1,
ARMCX2, CTSF, DENND1C, ISCA1, LTB4R, TERT, MED29, NANP, TMEM174, HNRNPDL, GAL3ST1, RNASEK, DDX24, BPTF, AAMP, HBS1L, SAV1, KRIT1, MYG1, FHIP2B, ST6GAL2, GRAMD1A, CLIC3, EDARADD, GAREM1,
IDO2, USP24, VSIG4, PRPF19, COL13A1, TAF6L, DNASE2B, LMBRD1, IRF5, R3HDM2, ZFAND6, CCAR2, NECAP1, SETD3, ZNF275, VPS53, MICOS13, FANCI, TRPT1, C15orf40, DCAKD, COMT, IKBIP, ZNF410, VTI1B,
AKAP10, SPTLC1, FBXL20, ALAS1, MDFI, CMKLR2, CDHR5, NME3, C9orf78, LEMD2, POLR1G, MRPS17, RNF122, MCCC2, TMEM132A, SELL, FLCN, BOD1, WFIKKN2, SPP2, RNASE12, IPO11, COG2, MNS1, FBLIM1,
ACTG1, ALKBH8, PHF14, RNF113A, MPLKIP, SQOR, BZW1, BLK, FABP3, MRPS31, AGXT, CERT1, MCPH1, TARS1, ETV2, MAU2, SLC15A2, MED13L, TLCD4, ATP6V0D1, MYF6, IK, GNL2, RAB27A, SBNO2,
WDR48, BCL2L13, CTDSPL2, PLPPR5, MAPKAP1, EPN2, VPS45, C6orf47, PROZ, EIF4E3, H2AC25, GLE1, SGCE, KCNK16, PDC, SIMC1, CR2, ALDH3A2, GNB1, RANBP9, GIT2, SNRNP70, TGM4, SLAMF6, TTC21A,
PHYHIPL, IGSF3, SMARCD1, TMBIM6, CNOT4, NUDT3, ECHDC1, RCE1, NMD3, EDC4, PUM3, XXYLT1, SLC38A7, KIF15, B3GNT3, RBM8A, BTF3L4, LMBR1, NOL9, CAP1, PM20D1, BRK1, SELENOS, RBM17, C6orf62,
POC1A, APIP, SLC1A5, TM9SF1, ELL, NUDT2, ZPR1, RRS1, TDRD3, PFDN2, TMEM209, MRPL12, SLC16A12, HSD3B2, LHFPL6, RNF208, CCDC77, CGAS, RPE, EPS8L2, EIF3B, PALM, UBE2M, KCNK10, SUZ12,
SIGLECL1, BROX, WDR55, RMND1, FGD2, ATG10, KCNU1, EDN2, ATP1B1, TAF4, RAD51B, TMEM161B, LACTB2, FBXO43, LENG9, ARMCX1, IQGAP3, RNF43, REEP3, CENPT, GPS2, DGKK, TBC1D10B, TRIR, KBTBD4,
SERPINA6, OSBPL2, SNX12, RREB1, RPS15, AAR2, ADRA2C, DHX33, C11orf24, GSTM5, NUDT1, CEP15, SMPD2, HEATR1, CXCL17, AEBP2, PARVG, PDE6B, DGAT2, RUNDC3B, PIK3R6, CYP1A2, HAUS7, NPC2, MED27,
CD5, TMPRSS11D, CCDC22, PLA2G4E, KDM4B, UBE2D3, SIKE1, POLE2, COG4, PIR, RPA3, BTBD2, SS18L2, SERPINA1, ACAA2, AGFG1, MCOLN2, F2, RNF145, DNAAF5, EBI3, FETUB, MATR3, HSF5, MCRIP1,
P4HA2, SHMT1, PPP1R3C, CHPF2, RBM11, GPS1, STRIP1, TSPYL1, UPP2, ICAM4, DPAGT1, GSK3B, KIF6, TRIM40, KLHL40, BRIP1, FUCA1, LSM14A, PHPT1

Set: r10 part of external cuneate nucleus
